Gene list: ltbp1
Organism: Homo sapiens
Source: Harmonizome dataset GeneRIF Biological Term Annotations
Set type: biological term
Association: gene-biological term associations from literature-supported statements describing functions of genes
Measurement: association by literature curation
latent transforming growth factor beta binding protein 1. The protein encoded by this gene belongs to the family of latent TGF-beta binding proteins (LTBPs). The secretion and activation of TGF-betas is regulated by their association with latency-associated proteins and with latent TGF-beta binding proteins. The product of this gene targets latent complexes of transforming growth factor beta to the extracellular matrix, where the latent cytokine is subsequently activated by several different mechanisms. Alternatively spliced transcript variants encoding different isoforms have been identified. [provided by RefSeq, Jul 2008] (NCBI Entrez Gene Database, 4052)

Genes (9):
ELN, LTBP1, MFAP2, SMAD2, LTBP2, IGFBP3, TGFB1, MMP14, FBN1
